Organism: Sus scrofa
Source: Gene Ontology annotations
Aspect: biological process
Evidence codes: IEA electronic annotation

Genes annotated directly (3):
- FXN (frataxin): involved in, IEA
- ISCU: involved in, IEA
- NFS1 (NFS1 cysteine desulfurase): involved in, IEA

GO term: [4Fe-4S] cluster assembly
The incorporation of four iron atoms and four sulfur atoms into an iron-sulfur cluster.
Identifier: GO:0044572
Synonyms: 4Fe-4S cluster assembly
Parent terms: is a iron-sulfur cluster assembly
